spastic ataxia 8
Homo sapiens, Alliance of Genome Resources disease annotations

A spastic ataxia that is characterized by onset of primarily motor dysfunction within the first year of life and that has material basis in homozygous mutation in the NKX6-2 gene on chromosome 8q21.

Identifier: DOID:0080252
Synonyms: NKX6-2-RELATED CONDITION; NKX6-2-RELATED DISORDERS; spastic ataxia 8, autosomal recessive, with hypomyelinating leukodystrophy; SPAX8
Parent terms: is a autosomal recessive disease; is a spastic ataxia; is a leukodystrophy
Evidence codes: IAGP association of genotype and phenotype

Associated genes (1):
- NKX6-2 (NK6 homeobox 2): implicated, IAGP
